Gillessen-Kaesbach-Nishimura Dysplasia
Homo sapiens, Rat Genome Database disease ontology annotations

This disease is an autosomal recessive multiple congenital anomaly disorder characterized by skeletal dysplasia, dysmorphic facial features, and variable visceral abnormalities, including polycystic kidneys, diaphragmatic hernia, lung hypoplasia, and congenital heart defects. It may be lethal in utero or early in life. The disorder is at the severe end of the phenotypic spectrum of congenital disorders of glycosylation.

Identifier: DOID:9001306
Synonyms: ALG9-associated autosomal dominant polycystic kidney disease; autosomal recessive polycystic kidney disease, with microbrachycephaly, hypertelorism, and brachymelia; GIKANIS; Gillessen-Kaesbach-Nishimura skeletal dysplasia; Gillessen-Kaesbach-Nishimura syndrome; polycystic kidney disease, Potter type I, with microbrachycephaly, hypertelorism, and brachymelia
Parent terms: is a autosomal recessive polycystic kidney disease; is a craniosynostosis; is a congenital disorder of glycosylation; is a Ectromelia; is a Hypertelorism
Evidence codes: EXP inferred from experiment; IAGP association of genotype and phenotype

Genes annotated directly (1):
- ALG9 (ALG9 alpha-1,2-mannosyltransferase): EXP from CTD; IAGP from OMIM; IAGP from ClinVar PMID:25741868
